HOXD11 (homeobox D11)
Homo sapiens, TFLink, small- and large-scale evidence

Targets (126):
AATF, ABITRAM, AFG1L, ALOX12B, AMACR, ARRB1, ASAH1, ATF7IP, ATG5, ATP10B, ATP8B1, BAZ2A, BRCA1, BSDC1, CALCOCO1, CANX, CAST, CATSPERG, CCDC18, CCT6A, CDKL3, COPA, COQ4, COQ7, DDR1,
DHX8, DNAJB12, DNAJC17, DPH5, DPP4, DTL, DYNLT1, ECSIT, EFCAB5, EFHB, ELF1, ELP1, ERAP1, ETF1, FBXL17, FBXO24, FKBP14, FMC1, FSTL3, GCHFR, GLUL, GMNN, GPBP1L1, H4C1, HAGH,
HS3ST1, HSD17B4, IFT122, JKAMP, JMY, L3HYPDH, LAMTOR4, LIG1, LRCH4, LUC7L2, MBD4, MCEE, MCM2, MGAT1, MMAB, MPHOSPH10, MRPL57, MTHFS, MVK, NBR1, NCSTN, NDUFB2, NDUFV3, NOSIP, ORMDL1,
OSBPL8, PDCD10, PDK1, PIGO, PLEKHA8, PLK3, PMS1, PPP2CA, PPP4R3B, PRMT5, PRPF4, PSPH, PSRC1, RAB5A, REX1BD, RITA1, RPLP0, RPLP1, RPUSD4, SAR1B, SCAMP2, SERPINI1, SIRAL1, SKA3, SND1,
STAM2, STAT6, SUB1, SUCLG1, TACC1, TAF6L, TCHP, TM2D1, TMEM242, TMEM69, TMEM9B, TOB2, TPRA1, TRIM41, TRUB2, TTC14, TTLL4, UBE2B, VDAC2, WBP4, WDR4, ZC3HAV1, ZFYVE19, ZNF280B, ZNF428,
ZSWIM9
